Organism: Caenorhabditis elegans
Source: Gene Ontology annotations
Aspect: molecular function
Evidence codes: IBA biological aspect of ancestor; IDA direct assay; IEA electronic annotation

Genes annotated directly (5):
- C45B2.6 (phospholipase A2): enables, IEA; IBA
- ipla-1 (Intracellular phospholipase A1): enables, IDA PMID:23007400; IEA
- ipla-7 (PNPLA domain-containing protein): enables, IBA
- ipla-6 (PNPLA domain-containing protein): enables, IBA
- Y69A2AL.2 (Phospholipase A2): enables, IEA; IBA

Genes annotated directly: enables, IEA (12):
- C03H5.4 (Phospholipase A2)
- ipla-3 (Phospholipase A(2);phospholipase A2)
- ipla-4 (phospholipase A2)
- B0478.3 (uncharacterized protein)
- Y52B11A.8 (Phospholipase A2-like protein Y52B11A.8)
- F35C11.5 (Phospholipase A2)
- F44B9.10 (Phospholipase A2)
- H23N18.5 (Venom protein)
- ipla-2 (Intracellular phospholipase A2)
- C07E3.9 (Phospholipase A2)
- W04G3.10 (Phospholipase A(2))
- C31H1.5 (Phospholipase A(2))

GO term: A2-type glycerophospholipase activity
A glycerophospholipase activity that cleaves the fatty acid attached to the sn-2 position of the glycerol group of a glycerophospholipid. Substrates include phosphatidylcholine, phosphatidylethanolamine, choline plasmalogen and phosphatides.
Identifier: GO:0004623
Synonyms: phospholipase A2 activity
Parent terms: is a glycerophospholipase activity; is a carboxylic ester hydrolase activity
